GO term: rRNA catabolic process
Species: Rattus norvegicus
Database: Gene Ontology annotations
Description: The chemical reactions and pathways resulting in the breakdown of rRNA, ribosomal RNA, a structural constituent of ribosomes.
Identifier: GO:0016075
Synonyms: rRNA breakdown; rRNA catabolism; rRNA degradation
Parent terms: is a RNA catabolic process; is a rRNA metabolic process
Child terms with annotated genes: nonfunctional rRNA decay (2)
Aspect: biological process
Evidence codes: IBA biological aspect of ancestor; IDA direct assay; IEA electronic annotation; ISO sequence orthology

Genes annotated directly (7):
- Dis3 (DIS3 exosome endoribonuclease and 3'-5' exoribonuclease): involved in, IBA; IEA; ISO
- Dis3l (DIS3-like exosome 3'-5' exoribonuclease): involved in, IBA; IEA; ISO
- Ern2 (endoplasmic reticulum to nucleus signaling 2): involved in, IEA; ISO
- Slfn4 (schlafen family member 4): involved in, ISO
- Slfn9 (schlafen family member 9): involved in, IDA PMID:29563550
- Trir (telomerase RNA component interacting RNase): involved in, IEA; ISO
- Xrn1 (5'-3' exoribonuclease 1): involved in, IBA; IEA; ISO

Genes annotated directly: involved in, IBA (5):
- AC118772.1
- Exosc4 (exosome component 4)
- Exosc6 (exosome component 6)
- Exosc8 (exosome component 8)
- Exosc9 (exosome component 9)

Further genes annotated to more specific terms (2):
- Riok3 (RIO kinase 3)
- Rnf10 (ring finger protein 10)
